Relations of Homo sapiens CLIP2 in MSigDB transcription factor motif sets, through Pathway Commons

CLIP2 has its expression controlled by EGR1; EGR2; EGR3; FOXA2; FOXD1; FOXF2; FOXO1; FOXO3; FOXO4; FOXQ1; MAFG; MAX; MAZ; MYC; NFE2L1; SOX5; SRY.